Organism: Homo sapiens
Source: DSigDB
Evidence: ChEMBL activity

Targets (1):
- HSD17B10 (hydroxysteroid 17-beta dehydrogenase 10): Potency 25118.9 nM; Potency 12589.3 nM

Compound: 1-Naphthyl isothiocyanate
